Gene list: positive regulation of fibroblast proliferation
Species: Homo sapiens
Database: Harmonizome dataset GO Biological Process Annotations 2015
Description: Any process that activates or increases the frequency, rate or extent of multiplication or reproduction of fibroblast cells. (Gene Ontology, GO_0048146)
Link: http://amigo.geneontology.org/amigo/term/GO:0048146
Set type: biological process

Genes (45):
- CDKN1A (cyclin dependent kinase inhibitor 1A)
- GAS6 (growth arrest specific 6)
- NGFR (nerve growth factor receptor)
- BTC (betacellulin)
- NDUFS4 (NADH:ubiquinone oxidoreductase subunit S4)
- MYC (MYC proto-oncogene, bHLH transcription factor)
- SPHK1 (sphingosine kinase 1)
- PLA2G1B (phospholipase A2 group IB)
- WNT5A (Wnt family member 5A)
- MIF (macrophage migration inhibitory factor)
- PDGFB (platelet derived growth factor subunit B)
- E2F1 (E2F transcription factor 1)
- AQP1 (aquaporin 1 (Colton blood group))
- CTC1 (CST telomere replication complex component 1)
- PDGFRA (platelet derived growth factor receptor alpha)
- AGT (angiotensinogen)
- S100A6 (S100 calcium binding protein A6)
- UTS2R (urotensin 2 receptor)
- DDR2 (discoidin domain receptor tyrosine kinase 2)
- FGF10 (fibroblast growth factor 10)
- UTS2 (urotensin 2)
- RNASEH2B (ribonuclease H2 subunit B)
- EREG (epiregulin)
- IGF1 (insulin like growth factor 1)
- CCNA2 (cyclin A2)
- CD74 (CD74 molecule)
- EGFR (epidermal growth factor receptor)
- CDK4 (cyclin dependent kinase 4)
- WAPL (WAPL cohesin release factor)
- PDGFC (platelet derived growth factor C)
- CDK6 (cyclin dependent kinase 6)
- LIG4 (DNA ligase 4)
- TGIF1 (TGFB induced factor homeobox 1)
- WNT2 (Wnt family member 2)
- IL13 (interleukin 13)
- ANXA2 (annexin A2)
- FOSL2 (FOS like 2, AP-1 transcription factor subunit)
- JUN (Jun proto-oncogene, AP-1 transcription factor subunit)
- WNT1 (Wnt family member 1)
- CCNB1 (cyclin B1)
- ESR1 (estrogen receptor 1)
- PDGFA (platelet derived growth factor subunit A)
- ZMIZ1 (zinc finger MIZ-type containing 1)
- CRIPTO (cripto, EGF-CFC family member)
- XRCC4 (X-ray repair cross complementing 4)
